Organism: Macaca mulatta
Source: Gene Ontology annotations
Aspect: biological process
Evidence codes: IEA electronic annotation

Genes annotated directly: involved in, IEA (4):
IL10, PF4, SPI1, TAF7

GO term: negative regulation of MHC class II biosynthetic process
Any process that stops, prevents, or reduces the frequency, rate or extent of the chemical reactions and pathways resulting in the formation of MHC class II.
Identifier: GO:0045347
Synonyms: down regulation of MHC class II biosynthetic process; down-regulation of MHC class II biosynthetic process; downregulation of MHC class II biosynthetic process; negative regulation of major histocompatibility complex class II biosynthesis; negative regulation of major histocompatibility complex class II biosynthetic process; negative regulation of MHC class II anabolism
Parent terms: is a negative regulation of macromolecule biosynthetic process; is a regulation of MHC class II biosynthetic process
Regulates: negatively regulates MHC class II biosynthetic process
